Organism: Mus musculus
Source: miEAA, GO Annotations indirect mature

microRNAs (58):
mmu-miR-106a-5p, mmu-miR-106b-5p, mmu-miR-1187, mmu-miR-125b-2-3p, mmu-miR-149-5p, mmu-miR-15a-5p, mmu-miR-17-5p, mmu-miR-1839-5p, mmu-miR-1894-5p, mmu-miR-18a-5p, mmu-miR-18b-5p, mmu-miR-1955-3p, mmu-miR-196a-5p, mmu-miR-196b-5p, mmu-miR-20a-5p, mmu-miR-20b-5p, mmu-miR-224-5p, mmu-miR-297a-5p, mmu-miR-297b-5p, mmu-miR-297c-5p, mmu-miR-3065-5p, mmu-miR-3102-5p, mmu-miR-323-5p, mmu-miR-324-3p, mmu-miR-329-3p,
mmu-miR-331-5p, mmu-miR-344d-3p, mmu-miR-344e-3p, mmu-miR-3473d, mmu-miR-350-3p, mmu-miR-362-3p, mmu-miR-362-5p, mmu-miR-363-5p, mmu-miR-3964, mmu-miR-410-3p, mmu-miR-412-5p, mmu-miR-425-5p, mmu-miR-466a-5p, mmu-miR-466e-5p, mmu-miR-466f-3p, mmu-miR-466i-3p, mmu-miR-466m-3p, mmu-miR-466o-3p, mmu-miR-466p-5p, mmu-miR-466q, mmu-miR-467f, mmu-miR-5101, mmu-miR-532-3p, mmu-miR-541-5p, mmu-miR-669b-5p,
mmu-miR-669c-3p, mmu-miR-669f-3p, mmu-miR-674-5p, mmu-miR-709, mmu-miR-7a-5p, mmu-miR-7b-5p, mmu-miR-9-5p, mmu-miR-93-5p

microRNA set: translational initiation (GO:0006413)
